Geobacillus stearothermophilus ATCC 12980: curated Gene Ontology annotations
Source: UniProt-GOA
Evidence codes: IPI physical interaction

identical protein binding (molecular function, GO:0042802)
- sbsC (BIG2 domain-containing protein): enables, IPI with UniProtKB:O68840 PMID:18682224
